microRNA set: pre-miRNA export from nucleus (GO:0035281)
Species: Homo sapiens
Database: miEAA, GO Annotations indirect mature

microRNAs (104):
hsa-miR-20b-5p, hsa-miR-1304-3p, hsa-miR-186-5p, hsa-miR-548aw, hsa-miR-548x-5p, hsa-miR-4657, hsa-miR-509-5p, hsa-miR-106a-5p, hsa-miR-6736-3p, hsa-miR-4660, hsa-miR-197-3p, hsa-miR-4282, hsa-miR-3190-3p, hsa-miR-4696, hsa-miR-500a-3p, hsa-miR-3652, hsa-miR-454-3p, hsa-miR-130b-3p, hsa-miR-615-3p, hsa-miR-1184, hsa-miR-552-5p, hsa-miR-3666, hsa-miR-6499-3p, hsa-miR-302c-5p, hsa-miR-4491,
hsa-miR-3135b, hsa-miR-6787-3p, hsa-miR-3120-3p, hsa-miR-1468-3p, hsa-miR-5047, hsa-miR-181d-5p, hsa-miR-153-5p, hsa-miR-29a-3p, hsa-miR-483-3p, hsa-miR-5683, hsa-miR-19b-3p, hsa-miR-130a-3p, hsa-miR-1245b-3p, hsa-miR-92b-3p, hsa-miR-301b-3p, hsa-miR-106b-5p, hsa-miR-205-5p, hsa-miR-6124, hsa-miR-579-3p, hsa-miR-509-3-5p, hsa-miR-548t-5p, hsa-miR-5698, hsa-miR-19a-3p, hsa-miR-664a-3p, hsa-miR-93-5p,
hsa-miR-17-5p, hsa-miR-425-3p, hsa-miR-22-5p, hsa-miR-4671-5p, hsa-miR-519b-3p, hsa-miR-6501-5p, hsa-miR-16-5p, hsa-miR-548aj-5p, hsa-miR-504-3p, hsa-miR-31-3p, hsa-miR-1250-3p, hsa-miR-3148, hsa-miR-149-5p, hsa-miR-216a-5p, hsa-miR-519d-3p, hsa-miR-4760-3p, hsa-miR-203a-3p, hsa-miR-4423-5p, hsa-miR-6890-3p, hsa-miR-181c-5p, hsa-miR-1250-5p, hsa-miR-744-5p, hsa-miR-744-3p, hsa-miR-451b, hsa-miR-4430,
hsa-miR-577, hsa-miR-2054, hsa-miR-143-5p, hsa-miR-3613-3p, hsa-miR-519a-3p, hsa-miR-320a-3p, hsa-miR-6715b-3p, hsa-miR-548g-5p, hsa-miR-4295, hsa-miR-181b-5p, hsa-miR-301a-3p, hsa-miR-20a-5p, hsa-miR-1301-3p, hsa-let-7b-5p, hsa-miR-6794-3p, hsa-miR-122-5p, hsa-miR-548f-5p, hsa-miR-339-5p, hsa-miR-5696, hsa-miR-548az-5p, hsa-miR-519c-3p, hsa-miR-664b-3p, hsa-miR-6833-5p, hsa-miR-1260b, hsa-miR-324-5p,
hsa-miR-4418, hsa-miR-181a-5p, hsa-miR-944, hsa-miR-526b-3p
